Organism: Mus musculus
Source: Mouse Genome Informatics, Mammalian Phenotype annotations of single-gene genotypes

Genes whose perturbation gives this phenotype (9):
- Bmp7 (bone morphogenetic protein 7): Bmp7<tm1.2Dgra>/Bmp7<tm1.2Dgra> PMID:19127565
- cls: cls/cls
- Eda (ectodysplasin-A): Eda<Ta>/Y PMID:13103353; Eda<Ta>/Eda<Ta> PMID:13103353; Eda<Ta-32H>/Y; 3 more
- Edar (ectodysplasin-A receptor): Edar<dl>/Edar<dl> PMID:5361555; Edar<Dl-slk>/Edar<+> PMID:544312; Edar<Dl-slk>/Edar<Dl-slk> PMID:544312
- Fgfr2 (fibroblast growth factor receptor 2): Fgfr2<tm3Dsn>/Fgfr2<tm3Dsn> PMID:14530295
- Foxc1 (forkhead box C1): Foxc1<ch>/Foxc1<ch>
- Gli3 (GLI-Kruppel family member GLI3): Gli3<Xt-J>/Gli3<Xt-J> PMID:8387379
- Hr (Hr, lysine demethylase and nuclear receptor corepressor): Hr<Hp>/Hr<Hp> PMID:19513791; Hr<Hp>/Hr<+> PMID:19513791; Hr<rh-R>/Hr<rh-R> PMID:20080498
- Sox18 (SRY (sex determining region Y)-box 18): Sox18<Ra-Op>/Sox18<+>; Sox18<Ra-J>/Sox18<Ra-J>

Phenotype: abnormal vibrissa number
any anomaly in the number of the stiff hairs projecting from the face around the nose of most mammals which act as touch receptors
Identifier: MP:0009003
Synonyms: abnormal contour hair number; abnormal sinus hair number; abnormal touch hair number; abnormal vibrissae number; abnormal whisker number
Parent terms: is a abnormal vibrissa morphology
